Organism: Rattus norvegicus
Source: miEAA, GO Annotations indirect mature

microRNAs (9):
rno-let-7a-5p, rno-let-7d-5p, rno-let-7e-5p, rno-miR-1-3p, rno-miR-206-3p, rno-miR-29b-1-5p, rno-miR-320-3p, rno-miR-378a-3p, rno-miR-494-3p

microRNA set: negative regulation of muscle cell apoptotic process (GO:0010656)
